Transcription factor: PATZ1 (POZ/BTB and AT hook containing zinc finger 1)
Species: Homo sapiens
Database: ChEA3 tissue library, osteoblast
Content: genes co-expressed with the factor in samples of this tissue

Co-expressed genes (300):
PCIF1 SALL2 USP11 GEMIN4 POLDIP3 PRPF19 EFTUD2 TTI1 EIF4A3 ITPRIPL1 PFAS PRPF6 SMARCB1 GTF3C5 MCM2 NUP85 KLHL23 NRM NMT1 SNRNP40 NUP93 THEM6 PPP2R5D SF3B3 NONO
TRIM28 SUV39H1 MCMBP BRME1 MCM3 HASPIN SF3A1 TOP3A TRAP1 GRWD1 EFNB3 PDCD2L SLFN13 XRCC5 MCM7 GART DDX28 MCM5 RPA1 FANCG EIF4A1 TMEM201 TUBA1B JMJD7 MACROH2A2
CSTF2T PTMA XRCC6 EFNA1 RP11-544M22.13 TOE1 IL20 RFWD3 LRRC20 NCAPD3 NCAPD2 ORC1 BAG6 MCRS1 NCAPH ZNF689 YJU2 SSRP1 APEX2 DDX56 RPL4 IMPDH2 IP6K1 CDK4 SF3A2
GTPBP1 SLC43A3 KANSL2 NLE1 PRPF4 RPUSD2 TMCC3 TUBB PTPA IPO9 HDGF CYP2S1 PRMT5 HPCAL4 HPSE YWHAE LIG1 USP39 TIMELESS LARGE2 ARFGAP2 DHX30 EEFSEC QARS ELAC2
NFYC DDX23 POLD1 FASTKD4 DLST GINS1 MTHFD1 SPINDOC TNFRSF8 PRPF8 JPT2 PPP1CA CCDC86 TUBB4B AEN CREB3L4 ACTR5 ZDHHC22 RBMX AAR2 SMYD5 INPP5J SINHCAF ZNF853 HNRNPL
UNG DDX19B RAB34 RNF40 ILF2 MRPS2 TBL3 SNRPA CEP72 ERCC3 PSMD3 CAD PKN3 WBP11 SDHA APH1A L3MBTL2 ILRUN PTDSS1 IFRD2 TUBB4A CCDC134 PUF60 DENND1C TFIP11
TTLL12 AC243790.1 PA2G4 RUVBL2 CDCA7 CCDC71 RACK1 CENPO SENP3 NELFCD ERAL1 POLE3 POLA2 EMID1 GOT2 OR7E11P PLK1 ISOC1 SF3B2 MYRF PRMT1 WDR76 SF3A3 SAE1 ZBTB42
PPP5C GCK XAB2 TUFM ELAVL1 PGAM5 RBM14 NUP160 CCT3 FOXA3 ARSI GAPDH EEF1A1 HES7 POLDIP2 CLUH TP53 ZCCHC12 ACTG1 GEMIN5 PRKCQ MESP2 KHSRP HDAC1 MACROH2A1
SNX17 NUP188 CD2BP2 RP11-15H20.8 DRD2 JUP IMMT MYBL2 CKMT1A RALY EEF1G TUBG1 POLD3 UNC45A ACOD1 TUBA1C BIN1 SOX7 INTS14 CLPSL2 SLC19A1 KBTBD4 CPNE1 ZNF48 GTF3C2
NUP88 MRPS27 GFRA3 EHD4 MX1 APEH MLH1 NUP155 NOC4L NCAPH2 THOP1 ACD POLR2D KIF24 EXOSC10 ABI3 UBA2 CCT7 PPIF DNA2 MRPL49 RCC1 NLRP3 MASTL XKR5
INTS9 SCN4B ZNF887P UCP1 BYSL CSE1L CLPB RFT1 MTCH1 PKM ERCC6L UQCRC1 UBB UBE2I CDC25A U2AF2 HPCA NUP210 KIF22 DAXX TAB1 CCL8 DHX9 ADSL SLC37A4
RHBDL3 CPVL GINS4 CSTF1 NRGN DTL CDC45 RPS6KA1 OAS3 NOL11 POLD2 RASSF10 GRK6 SH3BP1 RACGAP1 CDCA4 PES1 KIF2C CSAG2 XXBAC-BPG181B23.6 DUS2 APEX1 MED24 ART5 PUDP
